Organism: Mus musculus
Source: miEAA, GO Annotations indirect mature

microRNAs (12):
mmu-miR-181b-5p, mmu-miR-410-5p, mmu-let-7i-5p, mmu-let-7b-5p, mmu-miR-181a-5p, mmu-miR-98-5p, mmu-miR-142a-3p, mmu-miR-223-3p, mmu-miR-324-3p, mmu-miR-30e-5p, mmu-miR-34b-5p, mmu-miR-146a-5p

microRNA set: negative regulation of muscle organ development (GO:0048635)
